Organism: Homo sapiens
Source: Enrichr library Jensen TISSUES (part 4 of 4)
Set type: genes or proteins expressed in a tissue or cell type
Resource: http://tissues.jensenlab.org/

Genes, continued:
ATP23, MRTFA, SMPD4, LDLR, CORO2A, PAF1, PALS2, SYNGR2, AMFR, FARS2, NCKAP5, HCRT, SFRP2, RPL17-C18orf32, AHI1, NUMB, YAF2, ZNF35, DMAC1, HIGD2A, PPP1R13B, AP2S1, PCDHB13, PRR18, CNPY4,
FBLIM1, TKFC, STX19, EPG5, GON4L, ADH1B, PSMD7, RAB8B, ZNF660, OBSL1, CHMP3, RIN2, ITGB3BP, YBX1, PYURF, NR1H3, SMARCD3, UBE2K, DENND3, STX5, SH2B1, SDHB, ZNF112, NDRG3, PPM1A,
LIG3, INTS4, CDC42SE2, ZNF516, RTL8A, AQR, COQ3, CUL1, TTC39B, PGAP6, PRPF38B, HOXB2, VWF, PTP4A1, DNM1L, FBLN2, CD74, CLIC6, DDX20, RING1, NKIRAS2, ARHGEF7, IL7R, PDE12, DDX39B,
DTNBP1, MGMT, KCTD12, ZNF483, CNBP, MTRF1, CD320, AIDA, UNC119B, PFKFB2, HYCC1, MPND, NCOA6, IL4R, EXOC8, ZEB1, PDZRN3, ITFG2, ZHX3, RPL14, JMY, MAK, RAB30, SARNP, KDM4C,
HSPA12B, CDKN1A, FOXP1, PLCD1, SERPINB8, GRIPAP1, EIF4EBP2, MAFB, SUN1, MAP7D3, ISG20L2, SNX16, PTEN, WDR48, SPI1, CRYZL1, CRELD2, RGS12, DHFR2, IHO1, WARS2, DDX17, MOCS1, KIF5B, MIER3,
MTHFD1L, UTP20, TCF7, NT5DC3, ENPP4, NABP2, UNC5C, BRIX1, DOK5, ZNF582, PRMT7, KLHL23, RB1CC1, CYGB, ZNF18, RPP14, KAT6B, CAV2, ACTN2, PDE4B, ROCK1, PRMT3, GAR1, SUPT7L, SLC16A4,
POLE, ZNF347, Q9H960, FHL2, OSBPL10, RAMP2, TARS2, ACR, KPLCE, KLK1, MNT, MCTP1, VSTM4, MTX3, ARIH1, DDB2, NAE1, HADH, MMP25, MSANTD2, GOLM2, TRMT1L, KCTD1, LMF2, MYLIP,
ORMDL2, PLAT, SPIRE2, SRGAP2, SEC61B, C1GALT1C1, SPCS2, KBTBD3, MANBA, MLF2, STAU1, CSNK1D, SLC38A1, FAM124B, FBXL15, EEF2K, UNK, H2BC12, MLKL, CCDC124, TGFBR3, PFDN5, ALKBH1, CMTM3, VEGFB,
RCOR1, SLC67A1, CD3E, RPS17, PANK2, AKAP10, HP1BP3, PRPF38A, LCN2, ESRP2, LGI2, ADSS1, CDCA7L, BTK, DAB2IP, TEAD1, CCDC125, MCM3, CACNA2D1, AREG, MTAP, EMX2, SLC22A1, RSF1, NUP58,
POR, TUBGCP5, POT1, HMGN4, DDX19B, CSTF2T, RDM1, GPX1, EIF2A, RNF144A, TRIR, PSMA3, VTI1A, IL17RE, TEX30, ZMYM5, CTSV, ZNF445, KCTD2, TTLL10, PTGR1, SNRPD2, BTNL2, SNF8, HAUS2,
BSCL2, CD276, PNKD, PPM1F, ZNF146, KCNJ2, SUFU, NR1H2, TMEM181, ZCCHC24, ROMO1, TMEM71, ZNF562, GAS2L2, MAT2B, ZNF17, DGKI, PNRC2, NLK, METTL13, ZNF772, NOCT, CPSF2, TRIM27, DOC2B,
GTF2H4, TNFSF4, OLR1, SNTB2, METAP2, MAPK4, INPP1, ASNS, ACD, SLC25A37, CUEDC1, IQGAP1, PILRB, EPB41L1, ZNF507, MYH14, KIF22, RPL15, TET2, ACAD9, FAM204A, TMA16, APEX2, MAPK8IP1, FHL5,
FGD2, LAPTM4B, ING4, FAS, CAMK1D, RPL41, STIM1, IFNA1, PSMB8, NOS3, KREMEN1, CCNDBP1, FAM161B, MACO1, SPATA2, SAMD4A, FAM135A, UBAC1, MTFP1, BGN, PLEKHM2, FGD6, HNRNPUL2, ZNF2, TBKBP1,
EXOC3, MARCKSL1, PYGM, PTRH1, FAM234A, S1PR1, EPAS1, TRIM16, B4GALT6, SLCO3A1, FZD4, RIMKLB, ZMAT5, SYCE1, MTR, SUMF2, METTL14, BYSL, PCMT1, NUAK1, IKBKE, ENDOG, CPSF3, RTN4RL2, PRMT1,
CCDC15, ANKFY1, TYMP, TCOF1, MCCC2, CASP4, GNPDA1, ERICH1, MAP2K3, PCED1B, CTPS2, STOM, HRNR, GAS1, DROSHA, JTB, ZNF184, IGFBP5, BCAS3, SLC39A5, CEP152, NSMCE1, ARMH3, DUSP22, TBC1D7,
TPRG1L, ADI1, HMBOX1, ZNF835, VMA12, PSG11, BIN3, NDE1, HSD3B1, COPE, ARSK, ERH, CA8, HMBS, NIPSNAP2, OTULINL, DUS1L, AKIP1, MMAB, ZNF121, GFRA2, HNRNPD, CENPU, KLF13, EIF3K,
MON1B, SLC45A4, CEACAM5, CDK3, SH3RF3, SLC12A9, DCBLD2, BLTP2, ZBTB40, RANBP2, LARP7, TRAF1, MAP2, EFNB2, LEO1, RPS26, SHISA4, UXT, URI1, PTPN1, INHBB, USP21, TEX261, CHM, LGALS12,
SMPD2, VPS4B, PLP1, TIGD3, PTGER1, SZRD1, DTYMK, PPP1R2, TRIM3, SPAST, DENND2D, PRKCSH, GCOM1, KLHDC1, ZNF511, VANGL1, MYBL1, STK3, H3C2, KRT18, CCDC92, RAPGEF4, IPO5, SLC25A5, ZG16,
MED14, HAVCR2, RANBP3L, KLHL29, ZNF239, RBPMS, SCAMP4, NFE2L1, H3C12, BMP6, Q9H3C3, MYH7, SLC25A1, ATP1A1, GEM, C5AR1, RPS4X, CAMK2N2, DICER1, DPF2, CHKA, SNTB1, ZNF615, CDC16, PTPN7,
GEMIN7, CCDC170, CLDN14, ZNG1A, DDOST, RAB11FIP2, TLN1, MORN4, ZNF251, ACSS2, TPM3, TM7SF2, CNOT4, ENG, MALL, ENTPD6, PDLIM7, HNRNPH2, FBXO30, PLEKHA4, GNG12, MED4, ST3GAL4, FUCA1, FRA10AC1,
NAA20, ATG5, NEDD8, ANK2, PSMG2, LMO2, ZMAT2, RNF41, ZNF613, LPP, THY1, PDHA2, MCRIP1, KRT79, COX7A2L, CDH12, MYCL, EFNB1, TLR3, UBXN11, STAT4, IER3IP1, GREM1, OTUB1, RALA,
ANKRD23, MLH3, NFIA, PTTG1IP, HBP1, LYRM4, MAN2C1, GALNT7, TTBK2, ACTA2, CUL2, DAAM1, HELB, GPAA1, GDNF, TMEM43, POLR2F, TBCEL, TAPBPL, ZSCAN5A, SKP2, NKAP, DNAJC1, CD27, CCDC167,
CNTN1, TYW2, TNFAIP2, IKZF4, TSSC4, VDR, HACE1, ETFRF1, GTF2H1, SGCB, RAB5A, DKK3, ZCCHC9, NFIX, DPT, FOXRED2, LRRFIP1, SLC25A28, ASB1, PPP1R1A, RNF220, CGRRF1, PLEKHA5, FAM3D, TCEAL8,
KLF7, DEFB134, MTREX, TSKU, DTNA, NUDT12, LIPG, CCDC7, CDH13, GLOD4, RAD1, ECI2, PHF8, IRF5, RBMS2, CCDC32, SEMA6D, ZNF789, AGGF1, C2, KCNAB1, C6orf136, GJA1, KIF23, EPHB4,
PRKCI, PPP2R5E, ABR, ZDHHC6, TMEM184B, PLSCR3, RASGEF1B, HTR3C, CD1C, LYPLA1, TDRKH, DHRS11, C11orf65, ZNF630, NUDCD1, TBC1D19, ZNF419, CEP104, AURKB, MINK1, LLGL1, ZFP82, OCRL, FOSB, EOLA1,
GANC, CBX4, CPNE2, PGK1, MCM7, REG1B, SLC16A2, USP37, CYP11A1, DCAF10, ZNF346, UBR5, BRMS1L, PI3, ZNF546, TBC1D2, GRAMD4, L3MBTL4, MXRA7, GLIPR1, IGFBP2, RPS28, FRZB, GMPR2, MYH9,
SEC14L1, SPECC1L, BBS12, NT5DC1, RPSA, KDM4A, ZBTB6, PDIA3, RARRES2, VPS33A, ZFTRAF1, ACVR1B, CD81, SLMAP, AOC2, PIP4K2B, CHD6, CLDN12, ANKEF1, RGL2, PC, CIBAR1, PTGS1, OMG, CERS2,
ZNF362, XBP1, DPM3, OGFOD1, IFI30, RAB39A, NLRC5, PCDH8, DAXX, DERL1, CRTC1, TGFB3, MOCS3, SLC35G1, ETAA1, KAT7, LHFPL3, CSTPP1, FAM156A, ARRDC1-AS1, SEMA4G, CYB5D2, FAM86C1P, RTL8C, C4B,
DBR1, JAKMIP3, CRLF3, PCDH12, PHLDB2, THBD, RFX3, NONO, SIX2, ST6GALNAC6, SLC6A9, OASL, ZNF607, ADA, SULT1B1, RBM42, BCKDHB, TCN2, POLA1, SLC30A6, EEF1AKMT2, NTAN1, ZDHHC13, VAMP7, TAF4B,
DIS3L, SYAP1, DCAF5, ZNRD2, SIRT7, SCYL3, SPRY1, SYK, DLD, CREB1, B4GALT5, PPY, TSLIG3B, PLPP3, HAAO, IFT122, AIRIM, APC, SF3B1, USP22, CEBPZ, SACS, SHOX2, PRELID3B, ZNF836,
CDIPT, NFATC2, POMT2, GP2, FCAR, UACA, NRM, EVI5, DNAJC7, CASP9, ALYREF, ARHGAP25, SS18L1, MSI2, GPRASP3, MYO19, B4GALT4, PLEKHH3, MYL9, PPP1R18, FPR3, IP6K2, H4C13, ATRX, MOB4,
IL32, DCAF6, SLC38A9, USP18, SH3PXD2A, ANKRD10, BLOC1S1, PAMR1, LDAH, ZNF839, PPP1R9A, BBS2, PCYT2, BTG2, PPP1R12C, NUMA1, GNE, NUTM2F, KLRK1, GXYLT1, ZNF296, CAB39, MUSK, PRDM2, SPATA9,
FN1, MRPL52, ACOT11, ELK3, FBXO27, SHMT2, IRF4, LRATD1, TOP2A, PRAG1, AKT1, AP2A2, TOR1A, DNAJB6, CDK4, CHI3L1, EIF2S1, CRYL1, KANSL2, MIER2, NRF1, GLT8D2, ZNF480, LARP6, ABI2,
NDUFS6, UROD, PDPK1, N4BP2L1, SGPL1, SAP30L, LOC100996584, HIBCH, PRKAA2, CCDC171, ARID5A, CSF2RB, ILKAP, ACACB, WIPI2, PPDPF, NAP1L1, RPL26L1, TRAPPC6B, NET1, ROGDI, BAG1, COPG1, GSTM1, RHNO1,
ZNF629, UBE2D4, GPR18, MTM1, GXYLT2, DNAJA4, SS18, PHYHD1, TLNRD1, MAIP1, LSM10, PIM1, AMDHD2, GPT2, SLC1A3, EIF2B5, ZNF304, TTC31, CUL5, TPPP, ZNF549, NUDT18, NIBAN3, IFT25, ZNF154,
RAB3D, G0S2, DDX41, ZKSCAN3, EHD2, BIRC2, SNRPB2, PRICKLE1, NNT, GULP1, COPS7A, ZNF92, PPP2CB, ITGB2, ZFP1, RGL4, SLC44A3, SLC35C1, UGT2B15, CNTRL, ZMAT3, ZNF484, FLVCR1, UBXN2A, SYS1,
DUSP9, DSE, CCPG1, WDR1, RAB34, EGFL7, MAGT1, SUPV3L1, SLC71A3P, TCEAL1, PUS3, ABHD13, PAK1, E7EQU4, MBTPS2, ADAM15, ZRANB1, RNF214, TBC1D3, SCAF1, ZNF431, NID2, C15orf61, ATPSCKMT, MAML2,
VIRMA, CLN8, MARK1, IGBP1, LTBP4, NSA2, F8A1, FRG1BP, PCNX1, CMC4, PPME1, LPIN1, PPIB, RNPEPL1, FARSB, CEBPD, SDHAF2, CTPS1, CENPS-CORT, AOPEP, FXR1, SERPINB9, ME3, CNTFR, CLIC1,
HAUS8, STXBP1, BANK1, H2AC12, CARS1, LRPAP1, PARL, MCTS1, PHC3, ANKS6, TRMT61B, FAM217B, TRIM23, PCM1, CAVIN3, MCM3AP, FLOT1, HIVEP2, CLN3, B3GALNT2, GNL3, CENPQ, TEX10, GAB2, RAB33B,
NAPEPLD, ACAD8, XRCC3, OAF, LYSMD3, POLR2D, FBXW7, POGLUT2, PRKAB1, ATP13A1, SORD, TK2, ARL2, SEC14L2, GYPC, FAM177B, MAP4K4, SPOUT1, SIPA1, CAPS, SLC25A36, TAF1A, PGM2, AP3S1, BDH2,
TBC1D24, LRR1, H1-5, NHSL3, PTOV1, ST20, TAF4, SRRD, FRMD4B, RRP7A, ABCD1, PCDHB6, ABCF3, CPEB4, COL16A1, MCM8, PYCR2, HMGA1, ADPRM, DRG1, GALNT2, MED1, EMILIN3, ABLIM3, TEC,
RFFL, CCDC88B, ANAPC11, NRIP1, BBS1, EIF2B2, NEFH, GPR183, SQLE, GIMAP2, PSMD3, ADRB1, INPPL1, NAT1, C12orf42, ACOT9, PGBD2, ELL, POLR2J, ABHD4, MPZL1, GREM2, SOX3, AP2M1, KLLN,
DHCR7, TMEM183A, MN1, IFITM2, CIRBP, STAM2, SLC35B4, HLCS, IQCE, CLPP, ALMS1, MCAM, CCND2, CDK5RAP1, IRS1, LPL, RNASE4, SLC26A3, INF2, OGFOD3, OGA, CMBL, PRKCE, MDH2, ZNF385A,
PHLDA2, FXYD6, FRAT2, POLD4, MYO1A, DDO, ZDHHC2, XPC, ZSCAN30, PDZD2, BAG5, CGGBP1, CZIB, REV1, GAREM1, MORC4, CASK, SRPX2, ATP5F1B, GLRB, CFAP298, TIGAR, TMEM163, RNGTT, YIPF2,
DFFA, CDCA3, COXFA4, ACOX2, GIGYF1, WNT11, MAP3K1, ITGB4, GNA13, CC2D1B, CNOT8, YIPF5, FDFT1, RAB5C, NDUFS2, MBD3, COQ6, IQCB1, ZNF333, CLASP2, TMEM170A, RTCB, GMIP, DNAL1, PRDM4,
NACA, THBS2, MAPRE1, CPT1A, DUSP4, MINDY1, NUP88, FTCD, OR56B4, BARD1, ATP6V0D2, ATP6AP2, GUCD1, GSC, ITGB1, SLC27A3, CDC45, IRAG1, MUM1, RAD51C, POP5, TMEM131L, MSC, KLHDC4, DAAM2,
DDT, TNPO1, CCNG1, ZNF521, RECQL5, USP3, FCRLA, GRPEL2, MTMR9, PPP3CA, CLDND2, NPR3, PGLS, MYL11, ZNF514, MZF1, PPAT, TSPAN31, COX19, ZNF233, RNF26, CCNB1, TJAP1, NICN1, GPR52,
SYVN1, HOXD8, BAZ2B, TSPO, COX10, CALML4, YIF1A, CHCHD2, BAHD1, LEMD3, COPS4, LEMD2, HDGFL1, CDK19, WWOX, MARK2, MFAP4, SLC4A4, ACTB, SLC25A6, EHD1, OSTM1, STX6, SMG9, USP24,
TPSD1, LRIG1, PLPBP, NHS, MTMR2, ZBTB24, ARHGAP11A, CCDC14, CASS4, CHRDL1, SH3TC1, PALM, TMEM39B, MYNN, LIG4, RBBP9, PLCB1, FICD, MCMBP, CRIM1, NHP2, SPINT2, FZD1, TMEM160, DMXL2,
TUBGCP4, HMMR, FSD1L, ZC3H13, ZNF274, RBM41, SLC9A9, REEP5, PAFAH1B3, THOC5, TMEM259, LIX1L, TTLL3, GNAZ, CDK6, MMP14, SPNS1, OTUD4, SERINC5, TCFL5, ZMYM3, PDGFRB, FMOD, KL, CEACAM3,
VHL, PAGR1, FAM50B, PFN2, ACP6, GALNS, FAM168A, SLC4A8, EIF4G1, PRICKLE4, DRG2, PSME3, NMRK1, CCP110, PFKP, PRTG, CSNK2A1, RAPGEF1, PTPRM, NFKB1, RPL39L, HLA-A, NAP1L3, RPS6KB2, LOC81691,
PQBP1, KAT5, INCA1, GPCPD1, CHTF8, LYL1, GPAT2, ARHGAP23, ANKRD29, LRIF1, UBE2E2, FAM8A1, PATL1, UQCC2, NIBAN2, C1orf74, IQGAP2, CENPW, ADGRD1, POGLUT1, FGFBP3, PXMP2, HSPB1, ZNF341, LPAR2,
PNPLA3, UQCR11, SCO2, TATDN3, GCFC2, PTPMT1, RETREG2, ASPN, IKBIP, PPP6R2, ERBB3, KDM3A, PTTG1, TMEM9, TCF7L1, GRTP1, BCAS2, SPEN, RHOC, SIKE1, ZNF567, ATG9A, ZNF90, NR2F2, TMEM254,
MEP1A, CRY2, MTRES1, WASF1, MGAT3, PROK1, MAP1LC3A, LVRN, DCTN2, MB, OXSR1, HERC5, IFI16, CD6, SRRM5, NUBPL, XPR1, ZNF638, SYF2, MAP3K20, DNASE2B, BHMT, SLAIN2, MAPK12, HSP90AB1,
WRN, ZRSR2, COLGALT1, ALDH1A2, DHRS4L2, DEDD, CERS6, SDF4, SLC12A7, NES, TK1, TSEN34, RNH1, KLF6, GNG10, ZNF107, SAMHD1, PXDC1, CTSG, MS4A6E, NBPF14, SLC43A2, ZBTB22, FGD1, CHD1L,
ARHGAP18, MAMDC2, BAZ1A, ARLN, AIFM2, HDAC6, KTI12, EIF2B4, SMPD1, TMEM119, PDE1B, CCBE1, NDUFA10, FBLN7, RNF6, EIF4ENIF1, ALDH1L2, TUB, RPS16, ZNF575, CPPED1, POLR3K, BTRC, TPCN2, TMEM170B,
HK3, DLEU1, KRT8, SCAMP2, ABCA1, COG7, ICE2, IDH2, PSMA6, GRAMD1C, MSL2, ZNF334, SEMA5A, ATP6V0E1, CBLN1, RNF157, MEOX1, GGA2, MBP, LONP2, KCTD11, ZNF358, ILF3, ADGRL1, ARHGAP17,
RSPRY1, F10, SLC25A46, RASGRF2, ATF7IP2, ZKSCAN2, GRK3, INTS14, SMAD4, CCDC6, TMED4, PCMTD2, DEF8, ZNF618, MRPL49, DYNC2LI1, IGSF8, GSDMA, CLDN3, C1orf21, AMACR, C2CD5, ATP5PO, HABP4, TMEM51,
POLB, SLC7A2, APMAP, ACTN1, NTN4, PRKAR2B, PSMC3, POFUT2, FABP4, HRCT1, FGF1, CNOT11, GABPB1, MKKS, CKMT1B, IER3, BMAL1, CDCP1, SMC1A, CC2D1A, ZNF148, EIF2B1, POLA2, RPS7, OS9,
FYRD1, TCEAL9, MYL3, FGFBP2, PSMD2, SIRAL2, Q9H3B6, CEACAM21, BCL10, FMNL1, PRTFDC1, SRSF6, ALG6, UFSP2, HLA-G, BRD10, HDGF, LSS, VPS39, ANKRD36BP1, MYL6B, MAPRE3, YY1AP1, MTMR11, TFIP11,
HERC1, DOK4, BBS9, TRIM16L, ACSS3, BCAS1, SPTAN1, USP1, CYP2R1, GK5, ZBTB33, VCL, PUSL1, BRD3, OSBPL3, LONRF2, PFDN2, ELAVL1, PIGF, PEX16, CAMTA2, ERN1, RYR1, VPS37B, TBC1D10A,
GLRX3, CLPB, COG3, FFAR2, ALS2, TSC2, RAB14, TOM1, DAGLB, ZNF428, AASDH, SLC39A11, C8orf82, PCYOX1, SPART, LOC389199, CPNE7, SIAE, CAPN2, BRPF3, P2RY14, CDC37, HOXC13, POMGNT1, METTL4,
GATAD2A, CCDC120, CD22, GDE1, CNR1, MRPL1, RGL3, COMMD10, UBE3B, SDHAF1, RPS19, TECPR2, CCDC141, FDXR, PNPLA6, STX17, RAD9A, ZNF106, COL5A1, REM2, S100B, P3H2, ANKRD46, PTRHD1, ARHGEF40,
ZNF576, DEF6, HOXD3, ZNF321P, DNAJC16, LNX1, PTBP1, TDRP, TEX9, ENTREP1, USP33, ALOX5, RNF38, COPB2, EPSTI1, EEA1, ADGRG6, MAPK6, IFNAR2, SH3YL1, COMMD3, SARM1, TSR2, RNF7, HDAC7,
PHYKPL, SCLY, TRNT1, HSPA6, RAP2C, FABP9, CXCL1, AAAS, MPP1, ENSA, UBAP2, ERLEC1, C6orf62, CSGALNACT1, PYGL, IPO7, SMARCA2, OSBP, GLB1L2, NT5DC2, TIMM44, DCAF12, CFL1, NPEPPS, MISP,
GPN1, TMEM63A, DNAAF2, PSMC4, BBS4, MBD2, RASA2, TSC22D1, STARD7, PCNX4, TBCK, RINT1, ARHGEF28, CHPF, ZC3H11A, FNDC4, ELOB, DEPDC5, TANC2, ZNF23, ASB2, MYT1, CRYBG3, IL10RB, TLR8,
FECH, TSFM, SFXN1, STAMBPL1, AGO3, SLC17A5, RNF166, SFT2D2, TRIM2, MINDY3, EIF4E2, GDF11, GDAP1, TBCD, CCDC34, ACADVL, CPQ, CENPT, HIPK1, PRICKLE3, PSPH, RAB29, DGLUCY, GDPD5, ACKR1,
RHOBTB1, MRPL17, FZD8, ZNF608, ADRB2, ZNF626, LRRC57, LEP, PCIF1, PROSER3, DHCR24, CWC27, FBXL18, TRAF3IP3, MTA3, ENTPD5, PYGO2, ASIC4, NOP14, STARD3NL, ZBTB26, R3HDM1, ZFAND6, FAM184A, GARIN1A,
RAP1A, ASL, GARIN1B, ZFP30, ABCC10, TMC5, PTPDC1, L3MBTL2, CDC42EP2, THUMPD3, ZBTB41, NEK11, TRAF3IP2, SLC35E1, TAS2R14, BTBD8, SPC25, RBM15, MLLT1, ITPR2, ZNF786, ZBTB2, RAD54L2, PIGR, IGFBP6,
ICAM2, ARB2A, TMEM50A, CIDEC, VPS18, SLC38A6, NCAPD2, ST14, RBM24, DDX47, VDAC3, MAPK14, PDHB, LENG8, KIAA1671, TMSB10, TANGO6, EMC8, CHCHD7, SCNN1A, MYBPC2, SLC7A7, PROCR, FADS1, SMARCAL1,
TENT5C, APAF1, PRPF31, APPBP2, HSF2, CLEC4E, TMEM185A, ZNF418, PLN, ZBTB8A, MSL1, SLC9D1, ZNF646, C12orf43, RNF150, GORASP1, STAP2, WDR6, TCEA1, LATS2, ABRAXAS1, IQGAP3, MBTD1, MCC, FLNA,
MUC4, OAZ3, ZBED2, RASGRP3, PPP2R2A, SIN3A, HSPB2, TRIM65, EIF3H, PTPRO, ADIRF, TPST2, DPH5, ARMC9, NDUFB3, ZNF300, ASS1, TSPAN7, SYDE2, CDCA5, PTPRF, RPGRIP1L, PSMD11, MSANTD3, MAP3K13,
MTSS1, B3GNT1, MEX3C, MICB, EIF4E, FZD5, SUPT4H1, USP32, AZI2, PRKCA, KLHDC2, NPIPA1, ADCK2, GSPT1, VAT1, CCL13, GOLPH3, SLC16A7, SERAC1, RBP5, RCBTB1, SYNM, PRPSAP1, MUC12, ITGAE,
SIPA1L3, RGS5, FKBP5, COX7A1, SARAF, HPF1, STMN1, PREX1, FLNB, P2RX5, GSDME, PHLPP1, EXOC5, UBXN2B, CDC73, CAMK2D, GRAMD1A, SLC25A11, GATA6, ZCCHC14, SENP7, GPX3, MRPS33, TXNDC5, EIF4EBP3,
SPATS2L, MICU2, CERS1, RPS6, DNAH1, FCN2, SUGT1, ECHS1, CDC26, BASP1, EXOC4, DCAF13, GTF2A1, KIF1B, CDK10, SIRT6, SMYD2, TINF2, RPL10, EDIL3, TRAF6, SMAD3, GPAT3, PRKD2, SHTN1,
KRABD5, MAPK8IP3, LZTS1, EXOSC7, TRAPPC4, INPP5F, KIF11, COMMD1, CETN2, ZNF654, CTNNBIP1, EPN2, ABCF1, PTPRJ, CPD, TFDP2, SLC5A3, RBP7, RTN4IP1, RPS13, DYNLRB1, CASP3, ZNF572, C5orf22, CHID1,
B4GALNT2, CYP2C18, UMPS, IFT20, NME7, CXCL9, RIOK3, PIAS3, IL6, ARHGAP19, HOXA7, RNF138, SFRP1, SNX8, ETV5, MFSD12, NABP1, HPS5, EPB41L5, SOCS7, LBR, TMEM245, EFHD1, TNS3, MCM2,
UBQLN4, PSMG3, CTHRC1, CLIP2, BRPF1, TNFAIP1, COX6A2, PRDX2, SPTLC3, TMCC1, AMPH, TTN, RASGRP1, PLSCR4, NHERF1, DMPK, PABPC4, TNS2, WDR26, LBH, NOL11, FXYD5, ALDH18A1, FNBP1, PSME2,
FANCE, PRIM1, FOXF1, GABARAPL2, SIT1, COPA, SLC25A17, MOK, STARD5, METTL22, MAGEB18, IDUA, IGFBP7, CEP89, TMUB2, AMIGO1, DHX40, P4HA2, C2orf68, HNMT, DHPS, ANAPC16, TIGD1, TBL1XR1, UBA2,
LCN8, CIITA, TMOD3, CIAO2A, ETHE1, KMT2E, ZHX2, NPAS2, EGFR, ZNF227, FKBP1B, DNAAF11, SLC29A4, MON2, CCDC112, ANAPC5, ALPK1, RPL22, ZG16B, POLR3C, HSBP1, JOSD1, RAB27A, UTY, CTSL,
MMP15, FABP5, ARHGAP26, GLT8D1, IDH3G, RALGAPB, HOXB3, PPP2R1A, IL6ST, TMX1, FBXL20, ARHGEF16, GLMN, BOD1, FXN, KRT81, PNO1, MECP2, CAV1, EPM2AIP1, IL17RD, DBF4B, ZNF460, ZFPM2, MAP4,
ZNF266, NSUN5, REPIN1, DAP, SULT1A1, TMEM45B, RTN3, KRT5, LRFN4, DCSTAMP, PUDP, PSME4, ATAD3B, SLC7A8, NHLRC2, ADTRP, UFL1, ZDHHC17, LYAR, TRAF5, SYN3, LCMT1, NADK, JPH4, PLD6,
IRAG2, MTFR2, DUSP1, SLC30A4, ZZZ3, CDH11, ARMCX1, EIF1AD, SPATA20, CCL15-CCL14, TOGARAM1, ZDHHC20, ARID1A, RB1, SMIM29, RAN, ZNF766, NRDC, IMP4, BAZ2A, SUCLG1, NCBP1, SLC29A1, CCN2, FKRP,
KHNYN, TNIP1, MSRB2, JADE1, SEC11C, SNUPN, H2BC5, FABP1, CTIF, TIMM50, UQCRH, GPS2, INE1, POLR3E, PDSS1, B3GNT7, TMEM203, ADAMTSL4, LIMK1, TRIM61, ANO10, ZBTB5, SLC25A42, AMOTL1, EXOSC9,
EIF2AK1, ZNF33B, KICS2, TMEM11, TMEM18, ACKR3, DNAJC9, OAZ2, ESRP1, SEC31A, PPP1R10, RPF1, MLF1, ZNF701, RNF115, GPR17, LINS1, CHCHD1, KLHL36, GOLGA6L9, PUS7L, COPS5, MRPL51, NCOR2, TP53I13,
SLC22A4, MRPL54, BMF, HFE, TMEM87A, IFNAR1, LRRC42, WDR19, ABCC3, GNAS, PIK3CD-AS1, PCLO, SH2D4A, FAM114A1, NELFE, ATRIP, RABL2A, ZNF408, ATP6V0C, MRPS35, PID1, GPRIN3, BOD1L1, TAMM41, GLUD1,
ARL16, NMT1, WDR44, HOXA6, SLC24A1, COMMD9, MRC1, IFT88, NDUFV2, ZUP1, PRPS1, ZNF700, NCOA2, INTS12, NNMT, NFKBIA, MYO16, NEK3, TSEN15, CCR7, YEATS2, CR1, POFUT3, RBM34, ZNF816,
DYRK3, ANXA1, PAPOLG, CHN2, CDR1, CKS1B, DDB1, FGL2, PITX2, PCDH9, MBTPS1, ABCC9, MPZ, HMGN3, AKAP17A, RBPMS2, AOC3, GSX1, MRE11, NAMPT, STT3A, PATZ1, ZBTB47, DNALI1, TBC1D9,
ISCA1, TRARG1, HLA-DRB1, NRBP1, TWIST2, ACTR3B, CPAMD8, ADAM8, MYRIP, ATXN7, METTL17, MOSPD2, EIF5B, ATP11A, TOB1, MYO7A, TBXAS1, ECM1, HAPSTR1, SLC35D2, CRBN, STYXL2, TLDC2, RARS1, TSC1,
CLSTN1, NEMP2, CAMSAP2, PARVB, CDK5RAP2, GPRC5B, LRFN3, TASL, SSB, HNRNPUL1, ING1, FZR1, KLHL28, MED9, ARHGEF12, ZNF229, PTPN12, PTPRC, MAPK9, HNRNPH3, AVEN, HSPA8, XAGE3, MLST8, PIAS2,
USP6NL, INPP4A, CEP126, RPP30, ANKRD6, CSRP3, TMED10, ABCE1, GTF3C2, AHCY, KCNK13, COL21A1, HIPK3, CTNNAL1, PA2G4, PLCB2, MBD6, RGP1, MICOS10, PLOD2, PFDN6, RER1, RALGAPA1, ZNF490, PSENEN,
TMEM44, TNFSF13, ZFP36L1, DERL3, SHCBP1, STIM2, EIF5, XPOT, ZNF691, ZNF770, H2BC7, FIGNL1, BCAP31, NCAPH2, NFATC2IP, NTF3, ENAH, MIER1, DXO, PTGR3, PCK1, TMEM132C, GPR34, GPR146, BMERB1,
PRKRA, MLL4, RFK, MTIF2, C2CD3, SIGLEC15, MADD, SYNRG, ADSL, YTHDF2, SPARC, PRNP, CREG1, CLCA4, PJVK, HS1BP3, SIM1, PGAP2, LXN, NPNT, RNF4, DDX3Y, LRRC40, STOX1, PDCD6,
HERC2, XPO4, CARS2, WWTR1, MRM1, PACSIN3, TTLL12, EFNA5, PBDC1, TXNDC12, WDFY3, CSDE1, ALDH1A3, NECTIN2, HEATR6, DNAJC15, ADRM1, CRABP2, MINDY2, MPRIP, EML2, TTC7A, TRMT6, SEH1L, PTGES2,
MAF, ZC3HAV1, DIP2A, ELOVL5, TMEM179B, TPST1, FANCI, CIART, SNX14, FARP2, ASB8, TOP3A, FCRLB, LPIN3, MED13, GTPBP8, MAPKBP1, AOX1, MAGOH, NAV2, CMPK1, SLC35A4, MCM6, HDAC1, COL27A1,
TENM3, SLC2A1, RBM10, LIN9, CIP2A, TMEM223, ARHGAP9, AIF1L, HNRNPA0, VPS37C, AP1G1, KIF3B, DNAJB7, PPP2R2D, TBC1D9B, DNAJB12, SLC35D1, RXRG, JMJD8, HIP1, FMO3, CTNS, NGDN, MOB1A, ST3GAL1,
RUFY2, STPG1, SRPRB, PNPO, AFF2, AKAP7, GTPBP4, MARCHF2, TPO, CYTIP, ATP2A3, SERPING1, KAT6A, LRIG2, ZNF43, KBTBD2, DHX30, ALG9, IL10RA, SLC9A1, BRCC3, MLPH, C1QA, LOX, SIDT1,
ZSCAN21, CTC1, TSPAN12, JAM3, BCOR, CCDC102B, ZNF407, PLK1, OTULIN, SEMA4B, FBLN5, CLIC4, TTC27, FGD5, GYS2, BZW2, ZNF250, ZNF256, MMP28, CCDC3, CCDC47, ATP5PF, ACOX1, MYO9A, TJP3,
AGPAT2, FKBP10, VPS35, MEA1, TREM2, TMEM184A, TARBP1, ACTR1A, NDUFAF4, TMEM14B, GDF10, MTHFR, UBE2N, NDRG4, PRAM1, RBM33, B4GALT3, CD34, TNKS2, SLC66A1, VAMP5, SESTD1, TMEM101, STK38L, LCK,
AGBL5, MTRF1L, SAT1, RBM19, OSR1, FAM120C, MYOM2, RRP36, SPPL2A, NNAT, METTL26, SLC2A8, TGFA, ELF4, MED19, CRY1, BANF1, RANBP1, DSTN, PLCD3, IFT74, SORBS1, SUMO1, SLC39A7, SEC16B,
ADGRF1, SERINC3, FCGR2A, SNRNP70, COL24A1, MACIR, UBXN1, PUS10, TACC3, C12orf76, MTFMT, PEPD, DENND1A, NIPSNAP3B, PLPPR4, TMEM176A, ZNF214, KAT14, LYRM9, DPH1, LACC1, CAPN3, RAB4B, DTD2, SACM1L,
MYPN, CUEDC2, PPP1CC, ATN1, CAPRIN1, WIPI1, TRIM66, BCR, RILP, ARHGDIA, HSDL1, PPHLN1, PPP1R16B, PIP4P2, NEK7, TIMELESS, ADGRG1, FAM120AOS, FRG1, PPP1R3C, DNAJC30, SMC3, STK33, SIK1, CEACAM7,
TPRA1, STRBP, PPP1R36, CXCR4, APOC2, ZHX1, FBXW11, ZFP91, MRPS2, AFG2A, PHLPP2, ZNF85, SGTA, TTYH3, HERC6, GGT7, CNTN3, ADISSP, OAS2, REPS1, FRS3, GEMIN8, LRRFIP2, LZTFL1, PARP14,
RAD23A, APLNR, NEMP1, GFM1, TUT4, SYP, DDA1, C11orf71, NQO2, SEC63, VRK2, PRKD3, ASAP3, MAGI2, MFAP3, CPNE8, SNX6, CCT7, CLCN7, MECR, MRTO4, WIPF2, ATP2A1, DHX16, LENG1,
ARPC3, PABPC3, FAM13B, TSG101, LAX1, RAP2A, GUK1, DYNC1H1, ZNF524, PRKN, FLT3LG, AP4S1, REG4, FGF10, CEP120, DOCK9, FABP3, ZIK1, C6orf47, NFIC, CENPB, NIT2, ERO1B, AHR, PRR4,
SHQ1, ZNF684, AREL1, ECE1, ASTE1, DNAJA2, MIGA2, TIMP1, ASPNAT, MCCC1, DPCD, KCNQ1, RPLP0, ETS1, ZNF713, SH3BP5L, NDUFB2, LAGE3, RIC8A, FREM1, PPP5C, QSOX1, ARHGAP35, KRT10, MZT2A,
SPG21, AKAP3, NIN, PLEK2, SRSF11, CFB, SUPT3H, FAM107B, MXRA8, WRNIP1, FBXW5, CKM, UBA3, SPINT1, METTL21A, BCL2L1, COL6A1, ARHGAP42, DENND2A, WWC2, CNOT3, PPP1R37, GNA12, EXOSC10, ACTR2,
EEFSEC, SERF2, IL27, NEMF, FAM117B, HHIP, SEMA3C, ARHGEF3, PPP3CB, SLC31A2, SNAP47, HEATR9, PKDCC, MRPL4, RSL1D1, HCAR2, ARL15, INO80D, MFSD8, RPS29, CCN5, RNF113A, HS3ST4, MATN2, DNAJC2,
CLN6, ACTR5, NME5, BAZ1B, LAMTOR3, LMLN, LDB3, PRDX3, BICRAL, LUZP1, LAMTOR1, RAB18, OXCT1, HIF1AN, SPINT3, INTS15, CPT2, CNTNAP1, MYEOV, ADCY6, NUDT16, CNPY3, ACOT1, TAGLN, RPS15A,
ADGRF3, ZNF653, CLN5, ACSL5, FAM86B1, ARK2N, DHFR, TMX3, IFT172, DDX23, PPP4C, THOC6, UBFD1, XG, NUDT6, DTWD1, MAN1B1, H4C3, DDHD2, ADAM17, GLCCI1, TRMT10A, MYO1D, ZNF765, BMP3,
ZFYVE26, TOE1, WNK2, WNT5B, PYROXD2, COMMD2, PIGN, PEX19, SH3GLB1, SLK, ARAP3, ALKBH3, PPIF, MICU3, SLC38A2, DNAJB4, C11orf24, SNAPC5, CTDNEP1, R3HDM2, KTN1-AS1, THEM6, OSMR, SLC38A7, FBXL3,
SLC25A12, SPAG17, FBXO11, PGAP4, PHB1, MIS12, CLASP1, PPM1D, IWS1, ANKRD33B, INKA2, PLAC9, TYW1, MTHFS, YTHDC1, RHEB, CFAP68, CHP2, TRIQK, SERPINE2, FGF16, AUP1, METTL25B, GNB1, RAB6A,
PGAM4, CAMSAP1, PIM2, DNAJB1, UBA52, PTGFR, TPMT, ANKRD50, PEX6, C3orf18, SUOX, VPS53, EFNA1, TCF7L2, TARS1, CIAO1, HDIP1, RAB22A, ELOVL7, CMTR2, PHYH, HSPA9, AC145212, FBXO25, NCK2,
B3GALT2, PLXNB1, XAF1, CYP21A2, IHH, ZFP2, HBB, ADGRE5, PRRC2B, CBR3, TRIM69, SMURF2, PSMD9, CHST7, SS18L2, TM9SF3, AVPR1A, SVIP, BNIP3L, ENY2, NAXE, YES1, ZNHIT3, TRIM26, ADAT2,
OSER1, TOMM40, LOH12CR2, LIMD1, TSPAN14, CDC23, CD44, NCOR1, CTSZ, STARD3, POFUT1, TESPA1, SRP14, GBF1, AUH, YTHDC2, ZNF506, TAF1D, GPAM, SPSB3, TPM2, ARHGAP15, TMEM70, STAG3, ARL6IP4,
ATP8A1, CLDN20, TLR2, KCNA2, PEX3, BIVM, MRPL28, RPAP2, TMEM33, VPS45, TRPC6, SMIM14, CSRP2, ADHFE1, DEFB1, SMG7, DENND2B, ACTG2, SCD5, RMDN2, TCP1, ZNF208, AP3S2, NPHP3, NME3,
BMS1, JUND, APOL1, ARMH4, ATP13A3, POLR3H, CYREN, SLC39A10, MT2A, SCN1B, SRCIN1, FBXO3, EIF5A2, ZC3H12C, BBX, SNX25, AP5M1, SAYSD1, GPT, ZNF583, HPS3, NUP107, RDH13, SPRY4, LGALS1,
NOB1, PHOSPHO2, FAM219B, SC5D, TATDN1, CSAD, KIF9, FOLR2, GPS1, FUT4, RNASEH2A, BATF3, ANKRD42, TAF5, RHOG, CDC42EP1, BNIP2, SLC25A40, DCTN3, NAP1L4, JAGN1, KIF13A, RDH11, SFRP4, HERPUD1,
ZC3H4, FBXO45, BCLAF1, ZBTB14, PRDM1, TUBGCP2, F5, TMEM167A, EIF4EBP1, ELOVL6, IL2RA, COL5A2, ZNF699, RABGAP1L, MYO1E, LDB1, ZNF473, ATXN1L, H3C1, C1orf52, RMC1, GPER1, YPEL1, HBS1L, REG3A,
ALKBH2, DMAC2L, ARHGEF25, RETSAT, TMSB4XP4, YIPF3, ZNF670, IDS, MAP2K2, ANKRD13C, NDUFS1, MFSD11, TMC4, TGFBI, H2BC4, CREB5, PNP, SAMD4B, AK4, SLC43A3, ADAMTS12, ISM1, LRMDA, DOK2, LRRC4,
LOXL4, HDAC2, RRP9, MOV10, ANK3, MAMSTR, RNF43, NAIP, CLIC5, CD300A, POLR2L, CLCA1, IMPA1, KIAA2013, ITGB5, DUS4L, C8orf44

Gene list: Adipose_tissue
